Disease: Hyperbilirubinemia
Species: Homo sapiens
Database: DisGeNET, all sources
UMLS: C0020433
Class: Disease or Syndrome

Score 0.3 or more (4):
ABCC2, UGT1A1, CSF3, TNF

Score 0.1 to 0.3 (46):
SLCO1B3, CALB1, ALAS2, BCL2, F7, HMBS, HMGB1, ABCC3, SPTA1, ADK, ALDOB, ANK1, DGUOK, EPB42, FH, G6PD, HK1, KCNN4, LBR, PGK1, POMC, PEX19, RHAG, SLC4A1, SPTB,
AKR1D1, SLC35A2, UGT1A, PAX8, KIF23, SLC25A13, SLCO1B1, KLF1, AMACR, OSTM1, UGT1A10, UGT1A8, UGT1A7, UGT1A6, UGT1A4, SLC30A10, TRMU, COG6, WDR35, HSD3B7, RFX6

Score below 0.1, mostly text-mined (81):
HMOX1, GPT, UGT1A9, UGT1A3, UGGT1, ABO, ALB, UGT1A5, CYP2B6, F2, ABCB1, UBL4A, NR1I3, SLC17A5, KLHL1, SYCE1L, ADA, AFP, JAG1, APOE, BMAL1, ARR3, BDNF, BLVRA, CASR,
CP, CRP, CXADR, ENO2, EPO, FBL, ESR1, FXN, GSTM1, HLA-DRB1, IBSP, IFNG, IL2, IL13, ITPA, LPL, MT1E, MTHFR, NBN, POR, PPARA, PRKAR1A, PVALB, PRPH2, RDX,
SLC10A1, SLCO1A2, SPG7, TST, TTC4, UMPS, ABCB11, ABCG2, CARTPT, NCOR1, TRIM13, ERLIN1, SLC22A7, ADAMTS13, IKZF3, TBC1D9, CRBN, CDC50A, CPAP, HAMP, XYLT2, NT5C1A, CNDP1, GGTLC1, SLCO6A1,
ATP11C, GSTK1, MIR142, CXADRP1, ECT, LOC102724197
